SF1 (Homo sapiens): relations recorded in curated interaction databases (part 1 of 2)

SF1 interacts with AAGAB (IntAct) [PMID 28877994]; AAK1 (IntAct) [PMID 28877994]; AASDHPPT (IntAct) [PMID 28877994]; ABHD10 (BioGRID) [PMID 33961781]; ABL1 (IntAct) [PMID 26420826]; ABL2 (IntAct) [PMID 26420826]; ABLIM1 (IntAct) [PMID 28877994]; ACAA1 (IntAct) [PMID 28877994]; ACAT1 (IntAct) [PMID 28877994]; ACIN1 (IntAct) [PMID 26420826]; ACLY (IntAct) [PMID 28877994]; ACTA1 (BioGRID) [PMID 34133714]; ACTC1 (IntAct/BioGRID) [PMID 28877994, 30890647]; ACTG1 (IntAct) [PMID 28877994]; ACTL6A (BioGRID) [PMID 26186194]; ACTL8 (IntAct) [PMID 28877994]; ACTN1 (IntAct) [PMID 28877994]; ACTN4 (IntAct) [PMID 28877994]; ACTR1A (IntAct) [PMID 28877994]; ACTR2 (IntAct) [PMID 28877994]; ACTR3 (IntAct) [PMID 28877994]; ADA (IntAct) [PMID 28877994]; ADD1 (IntAct) [PMID 28877994]; ADD3 (IntAct) [PMID 28877994]; ADRM1 (IntAct) [PMID 28877994].
SF1 interacts with AGO2 (IntAct) [PMID 28877994]; AHCY (IntAct) [PMID 28877994]; AHNAK (IntAct) [PMID 28877994]; AHSA1 (IntAct) [PMID 28877994]; AIMP1 (IntAct) [PMID 28877994]; AIMP2 (IntAct) [PMID 28877994]; ALDOA (IntAct) [PMID 28877994]; ALDOC (BioGRID) [PMID 26344197]; ALG13 (BioGRID) [PMID 29395067, 34133714]; ALPG (IntAct) [PMID 28877994]; ALPI (IntAct) [PMID 28877994]; ANAPC10 (HPRD) [PMID 11604498]; ANXA2 (IntAct) [PMID 28877994]; ANXA6 (IntAct) [PMID 26420826]; ANXA7 (IntAct) [PMID 28877994]; AP1B1 (IntAct) [PMID 28877994]; AP1G1 (IntAct) [PMID 28877994]; AP1M1 (IntAct) [PMID 28877994]; AP1M2 (IntAct) [PMID 28877994]; AP2A1 (IntAct) [PMID 28877994]; AP2A2 (IntAct) [PMID 28877994]; AP2B1 (IntAct) [PMID 28877994]; AP2M1 (IntAct) [PMID 28877994]; APBB1 (BioGRID) [PMID 16055720]; APOBEC3C (BioGRID) [PMID 34133714].
SF1 interacts with APOBEC3F (IntAct) [PMID 28877994]; APOE (IntAct) [PMID 28877994]; ARFGAP1 (IntAct) [PMID 28877994]; ARHGAP11A (IntAct/BioGRID) [PMID 32203420]; ARHGAP12 (IntAct/BioGRID) [PMID 32203420]; ARHGAP35 (BioGRID) [PMID 32203420]; ARHGEF19 (IntAct/BioGRID) [PMID 32203420]; ARPC1A (IntAct) [PMID 28877994]; ARPC1B (IntAct) [PMID 28877994]; ARPC2 (IntAct) [PMID 28877994]; ASH2L (IntAct) [PMID 28877994]; ATF1 (BIND/BioGRID) [PMID 9660765, 15806162, 25192599]; ATF2 (BIND) [PMID 15546613]; ATP1A1 (IntAct) [PMID 28877994]; ATP1B3 (IntAct) [PMID 28877994]; ATP6AP1 (IntAct) [PMID 28877994]; ATP6V0A1 (IntAct) [PMID 28877994]; ATP6V0D1 (IntAct) [PMID 28877994]; ATP6V1A (IntAct) [PMID 28877994]; ATP6V1C1 (IntAct) [PMID 28877994]; ATXN1 (IntAct/BioGRID) [PMID 23275563, 25959826, 32814053]; ATXN2L (IntAct) [PMID 28877994]; AURKA (IntAct) [PMID 28877994]; BAG2 (BioGRID) [PMID 33961781]; BAG4 (BioGRID) [PMID 34133714].
SF1 interacts with BAG5 (IntAct/BioGRID) [PMID 28877994, 32850835]; BAP1 (BioGRID) [PMID 35446349]; BASP1 (IntAct) [PMID 28877994]; BCAS2 (IntAct/BioGRID) [PMID 22365833]; BCHE (IntAct/BioGRID) [PMID 28514442, 33961781]; BCL2 (HPRD) [PMID 8668206]; BCL3 (BIND) [PMID 15829968]; BIN1 (IntAct) [PMID 28877994]; BIRC3 (BioGRID) [PMID 30948266]; BMP2K (IntAct) [PMID 28877994]; BOD1L1 (IntAct) [PMID 28877994]; BRD2 (IntAct) [PMID 26420826]; BRD4 (IntAct/BioGRID) [PMID 18305892, 32416067, 35987950]; BRD7 (BioGRID) [PMID 30940648]; BST2 (IntAct) [PMID 28877994]; BUB3 (IntAct) [PMID 28877994]; BUD31 (BioGRID) [PMID 34133714]; BZW1 (IntAct) [PMID 28877994]; C10orf88 (IntAct) [PMID 28877994]; C1QBP (IntAct) [PMID 28877994]; C1orf198 (IntAct) [PMID 28877994]; C1orf35 (IntAct) [PMID 28877994]; C8orf82 (BioGRID) [PMID 32877691]; CAB39 (BioGRID) [PMID 26344197]; CADM1 (IntAct) [PMID 28877994].
SF1 interacts with CALCOCO1 (IntAct) [PMID 28877994]; CALCOCO2 (IntAct) [PMID 28877994]; CALD1 (IntAct) [PMID 28877994]; CALR (IntAct) [PMID 28877994]; CAPN13 (IntAct/BioGRID) [PMID 28514442, 33961781]; CAPRIN1 (IntAct) [PMID 28877994]; CAPZA1 (IntAct) [PMID 28877994]; CAPZA2 (IntAct) [PMID 28877994]; CAPZB (BioGRID) [PMID 35271311]; CASK (IntAct) [PMID 28877994]; CCAR2 (IntAct) [PMID 28877994]; CCDC25 (BioGRID) [PMID 26344197]; CCDC8 (BioGRID) [PMID 24711643]; CCNY (IntAct) [PMID 28877994]; CCT3 (IntAct) [PMID 28877994]; CCT5 (IntAct) [PMID 28877994]; CCT6A (IntAct) [PMID 28877994]; CCT8 (IntAct) [PMID 28877994]; CD2AP (IntAct) [PMID 28877994]; CD2BP2 (IntAct) [PMID 15105431]; CD55 (IntAct) [PMID 28877994]; CDC42 (IntAct/BioGRID) [PMID 26496610, 31478661]; CDC5L (IntAct) [PMID 26420826]; CDCA3 (IntAct) [PMID 28877994]; CDH1 (IntAct) [PMID 28877994].
SF1 interacts with CDK11B (IntAct) [PMID 26420826]; CEBPA (IntAct) [PMID 28877994]; CELF1 (BioGRID) [PMID 29395067]; CENPI (IntAct) [PMID 26420826]; CEP104 (IntAct) [PMID 26420826]; CEP55 (BioGRID) [PMID 34133714]; CFL1 (IntAct) [PMID 28877994]; CFTR (IntAct) [PMID 36012204]; CGN (IntAct) [PMID 28877994]; CHERP (IntAct) [PMID 26420826]; CHMP4B (IntAct) [PMID 28877994]; CHORDC1 (IntAct) [PMID 28877994]; CHUK (BIND) [PMID 15494311, 15808510]; CIAO1 (IntAct/BioGRID) [PMID 23891004, 25416956, 28877994, 37689310]; CIAPIN1 (IntAct) [PMID 28877994]; CIRBP (BioGRID) [PMID 22939629]; CIT (BioGRID) [PMID 31586073]; CKAP4 (IntAct) [PMID 28877994]; CKB (IntAct) [PMID 26420826, 28877994]; CLDND1 (IntAct) [PMID 28877994]; CLINT1 (IntAct) [PMID 28877994]; CLNS1A (IntAct) [PMID 28877994]; CLTA (IntAct) [PMID 28877994]; CLTB (IntAct) [PMID 28877994]; CLTC (IntAct) [PMID 26420826, 28877994].
SF1 interacts with CLU (IntAct) [PMID 28877994]; CMAS (IntAct) [PMID 28877994]; CNN2 (IntAct/BioGRID) [PMID 26344197, 28877994]; CNN3 (IntAct) [PMID 28877994]; CNP (IntAct) [PMID 28877994]; CNTN4 (IntAct) [PMID 28877994]; COBL (IntAct) [PMID 28877994]; COBLL1 (IntAct) [PMID 28877994]; COL8A1 (IntAct) [PMID 26420826]; COPG1 (IntAct) [PMID 28877994]; COPS3 (IntAct) [PMID 28877994]; COPS4 (IntAct) [PMID 28877994]; CORO1B (IntAct) [PMID 28877994]; CORO1C (IntAct) [PMID 28877994]; CPNE1 (IntAct) [PMID 28877994]; CPSF3 (IntAct) [PMID 28877994]; CPSF7 (BioGRID/HPRD) [PMID 16055720, 34133714]; CRACD (IntAct) [PMID 28877994]; CREB1 (BIND) [PMID 15806162]; CREBBP (BIND) [PMID 15808510]; CRKL (IntAct) [PMID 28877994]; CRNKL1 (BioGRID) [PMID 35831314]; CSNK1A1 (IntAct) [PMID 28877994]; CSNK1D (IntAct) [PMID 28877994]; CSNK1G3 (IntAct) [PMID 28877994].
SF1 interacts with CSNK2A1 (IntAct) [PMID 28877994]; CSNK2A2 (IntAct/BioGRID) [PMID 26496610]; CTBP1 (BioGRID) [PMID 34133714]; CTNNA1 (IntAct) [PMID 28877994]; CTNNB1 (BIND/IntAct) [PMID 15592430, 15829968, 28877994]; CTNND1 (IntAct) [PMID 28877994]; CTTN (IntAct/BioGRID) [PMID 28877994, 34133714]; CUL3 (IntAct/BioGRID) [PMID 21145461, 35563538]; CUL4B (BioGRID) [PMID 28225217]; CUL7 (BioGRID) [PMID 24711643, 31343991]; CWC15 (BioGRID) [PMID 35831314]; CXADR (IntAct) [PMID 28877994]; CXXC1 (IntAct) [PMID 28877994]; DAB2 (IntAct) [PMID 28877994]; DAZAP1 (IntAct/HPRD) [PMID 16055720, 26420826]; DAZL (BioGRID) [PMID 29395067]; DBN1 (IntAct) [PMID 28877994]; DCAF7 (IntAct) [PMID 28877994]; DCN (BioGRID) [PMID 34133714]; DCP1A (IntAct) [PMID 28877994]; DCP1B (IntAct) [PMID 28877994]; DCUN1D3 (IntAct) [PMID 28877994]; DDB1 (IntAct) [PMID 26420826]; DDRGK1 (BioGRID) [PMID 32807901]; DDX1 (IntAct) [PMID 28877994].
SF1 interacts with DDX17 (IntAct/BioGRID/HPRD) [PMID 16189514, 22365833, 26420826, 28877994, 34133714]; DDX20 (IntAct) [PMID 28877994]; DDX21 (IntAct) [PMID 28877994]; DDX23 (IntAct) [PMID 26420826]; DDX39B (BioGRID) [PMID 35831314]; DDX3X (IntAct) [PMID 28877994]; DDX41 (IntAct) [PMID 25920683, 28877994]; DDX42 (IntAct) [PMID 26420826, 28877994]; DDX5 (IntAct) [PMID 26420826, 28877994]; DDX6 (IntAct) [PMID 28877994]; DENND1A (IntAct) [PMID 28877994]; DHCR7 (IntAct) [PMID 28877994]; DHPS (IntAct) [PMID 28877994]; DHX15 (IntAct) [PMID 26420826, 28877994]; DICER1 (IntAct) [PMID 28877994]; DISC1 (IntAct/BioGRID) [PMID 29961565]; DLG1 (IntAct) [PMID 28877994]; DLST (IntAct) [PMID 28877994]; DMRTB1 (BioGRID) [PMID 34133714]; DNAJA1 (IntAct) [PMID 28877994]; DNAJA2 (IntAct) [PMID 28877994]; DNAJA3 (IntAct) [PMID 28877994]; DNAJB1 (IntAct/BioGRID) [PMID 28877994, 35831314]; DNAJB11 (IntAct) [PMID 28877994]; DNAJB12 (IntAct) [PMID 28877994].
SF1 interacts with DNAJB2 (IntAct) [PMID 28877994]; DNAJC8 (IntAct) [PMID 26420826]; DNMBP (IntAct) [PMID 28877994]; DOT1L (BioGRID) [PMID 35850772]; DPP4 (IntAct) [PMID 28877994]; DRG1 (IntAct) [PMID 28877994]; DSG2 (IntAct) [PMID 28877994]; DSP (IntAct) [PMID 28877994]; DTX2 (BioGRID) [PMID 35198878]; DUX4L9 (BioGRID) [PMID 26816005]; E2F1 (BIND) [PMID 11799067, 15574337]; E2F2 (BIND) [PMID 15574337]; E2F3 (BIND) [PMID 15574337]; E2F4 (BIND) [PMID 11799067, 15525513, 15782160]; ECI2 (BioGRID) [PMID 35831314]; EDC3 (IntAct) [PMID 28877994]; EDC4 (IntAct) [PMID 28877994]; EED (BioGRID) [PMID 24457600]; EEF1A1 (IntAct) [PMID 28877994]; EEF1D (IntAct) [PMID 28877994]; EEF1G (IntAct) [PMID 28877994]; EEF2 (IntAct) [PMID 28877994]; EFTUD2 (IntAct/BioGRID) [PMID 22365833, 22939629, 28515276]; EHD1 (IntAct) [PMID 28877994]; EIF2S1 (IntAct) [PMID 28877994].
SF1 interacts with EIF3A (IntAct) [PMID 26420826, 28877994]; EIF3B (IntAct) [PMID 28877994]; EIF3C (IntAct) [PMID 26420826]; EIF3D (IntAct) [PMID 28877994]; EIF3G (IntAct) [PMID 28877994]; EIF3H (IntAct) [PMID 28877994]; EIF3I (IntAct) [PMID 28877994]; EIF3J (IntAct) [PMID 28877994]; EIF3M (IntAct) [PMID 28877994]; EIF4A1 (IntAct) [PMID 28877994]; EIF4A3 (IntAct) [PMID 28877994]; EIF4B (IntAct/BioGRID) [PMID 22863883, 28877994]; EIF4ENIF1 (IntAct) [PMID 28877994]; ELAVL1 (IntAct/BioGRID) [PMID 28877994, 29395067]; ELK1 (BIND) [PMID 15806162]; EMC2 (IntAct/BioGRID) [PMID 26496610]; EMD (IntAct) [PMID 28877994]; EML4 (IntAct) [PMID 28877994]; EMP2 (IntAct) [PMID 28877994]; EP300 (BIND/BioGRID) [PMID 15494311, 30110629]; EPB41 (BioGRID) [PMID 24981860]; EPB41L1 (IntAct) [PMID 28877994]; EPB41L2 (IntAct) [PMID 28877994]; EPB41L5 (IntAct) [PMID 28877994]; EPCAM (IntAct) [PMID 28877994].
SF1 interacts with EPN1 (IntAct) [PMID 28877994]; EPN3 (IntAct) [PMID 28877994]; EPRS1 (IntAct) [PMID 28877994]; EPS15 (IntAct) [PMID 28877994]; EPS15L1 (IntAct) [PMID 28877994]; EPS8L2 (IntAct) [PMID 28877994]; EPSTI1 (IntAct) [PMID 28877994]; ERAL1 (IntAct) [PMID 28877994]; ERAP1 (BioGRID) [PMID 35831314]; ERBB2 (BIND) [PMID 15380516]; ERCC3 (BIND) [PMID 15893730]; ERLIN1 (IntAct) [PMID 28877994]; ERLIN2 (IntAct) [PMID 28877994]; ERP44 (IntAct) [PMID 28877994]; ESR1 (BIND/IntAct/BioGRID) [PMID 15808510, 21182203, 23403292]; ESX1 (BIND) [PMID 15897875]; EWSR1 (BioGRID/HPRD) [PMID 9660765, 16055720]; EXOSC1 (BioGRID) [PMID 34133714]; EXOSC7 (IntAct) [PMID 28877994]; EXOSC8 (IntAct/BioGRID) [PMID 28877994, 34133714]; EZH2 (BioGRID) [PMID 36517590]; EZR (IntAct) [PMID 28877994]; FAF1 (BioGRID) [PMID 22863883]; FAM168A (IntAct/BioGRID) [PMID 25416956, 31515488]; FAM221A (IntAct) [PMID 28877994].
SF1 interacts with FARP1 (IntAct) [PMID 28877994]; FARSB (BioGRID) [PMID 22863883]; FASN (IntAct) [PMID 28877994]; FBP1 (BioGRID) [PMID 32041737]; FBXO22 (IntAct) [PMID 28877994]; FCHO2 (IntAct) [PMID 28877994]; FDFT1 (IntAct) [PMID 28877994]; FH (IntAct) [PMID 28877994]; FLII (IntAct) [PMID 28877994]; FLNA (IntAct) [PMID 28877994]; FLOT1 (IntAct) [PMID 28877994]; FLOT2 (IntAct) [PMID 28877994]; FMNL2 (IntAct) [PMID 28877994]; FMR1 (IntAct) [PMID 28877994]; FN1 (IntAct/BioGRID) [PMID 19738201]; FN3K (IntAct) [PMID 28877994]; FNDC3A (BioGRID) [PMID 32963011]; FOLR1 (IntAct) [PMID 28877994]; FOXA1 (BioGRID) [PMID 27926873]; FUBP3 (IntAct/BioGRID) [PMID 26420826, 29395067]; FUS (IntAct/BioGRID/HPRD) [PMID 9660765, 25192599, 28877994]; FXR1 (IntAct) [PMID 28877994]; G3BP1 (IntAct) [PMID 28877994]; G3BP2 (IntAct) [PMID 28877994]; GAK (IntAct) [PMID 28877994].
SF1 interacts with GANAB (IntAct) [PMID 28877994]; GAPDH (IntAct) [PMID 28877994]; GART (BioGRID) [PMID 22863883]; GAS7 (BioGRID) [PMID 16055720]; GDI2 (IntAct) [PMID 28877994]; GEMIN2 (IntAct) [PMID 28877994]; GEMIN4 (IntAct) [PMID 28877994]; GEMIN5 (IntAct) [PMID 28877994]; GEMIN8 (IntAct) [PMID 28877994]; GFPT1 (BioGRID) [PMID 22863883]; GGH (IntAct) [PMID 28877994]; GIPC1 (IntAct) [PMID 28877994]; GJA1 (IntAct) [PMID 28877994]; GLDC (IntAct) [PMID 28877994]; GLG1 (IntAct) [PMID 28877994]; GLRX3 (IntAct) [PMID 28877994]; GNA11 (IntAct) [PMID 28877994]; GNA13 (IntAct) [PMID 28877994]; GNAI2 (IntAct) [PMID 28877994]; GNAI3 (IntAct) [PMID 28877994]; GNAQ (IntAct) [PMID 28877994]; GNAS (IntAct) [PMID 28877994]; GNB1 (IntAct) [PMID 28877994]; GNB2 (IntAct) [PMID 28877994]; GNPDA1 (IntAct) [PMID 28877994].
SF1 interacts with GPC1 (IntAct) [PMID 28877994]; GPC3 (IntAct) [PMID 28877994]; GPRC5A (IntAct) [PMID 28877994]; GPRC5C (IntAct) [PMID 28877994]; GSN (IntAct) [PMID 28877994]; GTF2B (BIND) [PMID 15897875]; GTF2I (IntAct) [PMID 28877994]; GULP1 (IntAct) [PMID 28877994]; H1-2 (IntAct) [PMID 28877994]; H1-5 (IntAct) [PMID 28877994]; H3-4 (BIND) [PMID 15494311]; H4C1 (BioGRID) [PMID 22863883, 30804502]; H4C11 (BioGRID) [PMID 22863883, 30804502]; H4C12 (BioGRID) [PMID 22863883, 30804502]; H4C13 (BioGRID) [PMID 22863883, 30804502]; H4C14 (BioGRID) [PMID 22863883, 30804502]; H4C15 (BioGRID) [PMID 22863883, 30804502]; H4C16 (BioGRID) [PMID 22863883, 30804502]; H4C2 (BioGRID) [PMID 22863883, 30804502]; H4C3 (BioGRID) [PMID 22863883, 30804502]; H4C4 (BioGRID) [PMID 22863883, 30804502]; H4C5 (BioGRID) [PMID 22863883, 30804502]; H4C6 (BioGRID) [PMID 22863883, 30804502]; H4C8 (BioGRID) [PMID 22863883, 30804502]; H4C9 (BioGRID) [PMID 22863883, 30804502].
SF1 interacts with HADH (BioGRID) [PMID 26344197]; HADHA (IntAct) [PMID 28877994]; HADHB (IntAct) [PMID 28877994]; HAO2 (IntAct/BioGRID) [PMID 28514442, 33961781]; HCFC1 (IntAct) [PMID 28877994]; HDAC2 (BioGRID) [PMID 30737378]; HDAC3 (BIND) [PMID 15494311, 15829968]; HDAC4 (BioGRID) [PMID 12917325, 27684187]; HDAC5 (BioGRID) [PMID 12917325]; HDLBP (IntAct/BioGRID) [PMID 28877994, 36244648]; HELZ (IntAct) [PMID 28877994]; HEXIM1 (BioGRID) [PMID 29845934]; HIP1 (IntAct) [PMID 28877994]; HIRIP3 (BioGRID) [PMID 22863883]; HLA-A (IntAct) [PMID 28877994]; HNRNPA0 (IntAct) [PMID 28877994]; HNRNPA1 (IntAct/BioGRID) [PMID 28877994, 34079125, 35831314]; HNRNPA2B1 (IntAct/BioGRID) [PMID 28877994, 35831314]; HNRNPA3 (IntAct) [PMID 28877994]; HNRNPAB (IntAct) [PMID 26420826, 28877994]; HNRNPC (IntAct/BioGRID) [PMID 28877994, 35831314]; HNRNPD (IntAct) [PMID 26420826, 28877994]; HNRNPDL (IntAct) [PMID 26420826, 28877994]; HNRNPF (IntAct/BioGRID) [PMID 22365833, 28877994]; HNRNPH1 (IntAct/BioGRID) [PMID 22365833].
SF1 interacts with HNRNPH2 (IntAct/BioGRID) [PMID 22365833, 26344197]; HNRNPH3 (IntAct) [PMID 28877994]; HNRNPK (IntAct/BioGRID) [PMID 22365833, 26420826, 28877994, 34133714]; HNRNPL (IntAct/BioGRID) [PMID 26344197, 28877994]; HNRNPM (IntAct/BioGRID) [PMID 28877994, 35831314]; HNRNPUL1 (IntAct/BioGRID) [PMID 22365833]; HSD17B4 (IntAct) [PMID 28877994]; HSDL2 (IntAct/BioGRID) [PMID 26344197, 28877994]; HSP90AA1 (IntAct) [PMID 28877994]; HSP90AB1 (IntAct) [PMID 28877994]; HSP90B1 (IntAct) [PMID 28877994]; HSPA1A (IntAct/BioGRID) [PMID 28877994, 32687490, 33961781]; HSPA1B (IntAct/BioGRID) [PMID 28877994, 32687490, 33961781]; HSPA2 (BioGRID) [PMID 33961781]; HSPA4L (IntAct) [PMID 26420826]; HSPA5 (IntAct) [PMID 28877994]; HSPA7 (BioGRID) [PMID 32687490, 33961781]; HSPA8 (IntAct/BioGRID) [PMID 27684187, 28877994]; HSPA9 (IntAct) [PMID 28877994]; HSPBP1 (IntAct/BioGRID) [PMID 28514442, 28877994, 33961781]; HSPD1 (IntAct) [PMID 28877994]; HSPH1 (IntAct/BioGRID) [PMID 22863883, 28877994]; HYCC1 (IntAct) [PMID 28877994]; IARS1 (IntAct) [PMID 28877994]; IDH1 (IntAct) [PMID 28877994].
SF1 interacts with IDH3A (BioGRID) [PMID 34133714]; IFI35 (BIND) [PMID 15380516]; IFITM3 (IntAct/BioGRID) [PMID 30833792]; IGF2BP1 (IntAct) [PMID 28877994]; IGF2BP2 (IntAct) [PMID 28877994]; IGF2BP3 (IntAct) [PMID 28877994]; IKBKB (BIND) [PMID 15494311]; IL7R (BioGRID) [PMID 23151878]; ILF2 (IntAct) [PMID 28877994]; ILF3 (IntAct/BioGRID) [PMID 22365833]; ILKAP (BioGRID) [PMID 35831314]; INPP5A (IntAct) [PMID 28877994]; IQGAP1 (IntAct) [PMID 28877994]; IREB2 (BioGRID) [PMID 26344197]; ITCH (BioGRID/HPRD) [PMID 16055720]; ITGA4 (BioGRID) [PMID 22623428]; ITM2B (IntAct) [PMID 28877994]; JUN (BIND/IntAct) [PMID 15546613, 15806162, 25609649]; JUP (IntAct) [PMID 28877994]; KAT5 (BIND) [PMID 15829968]; KCNK3 (IntAct) [PMID 36012204]; KCTD10 (BioGRID) [PMID 31280863]; KCTD3 (IntAct) [PMID 28877994]; KDM4B (IntAct) [PMID 26420826]; KHDC4 (IntAct) [PMID 26420826].
SF1 interacts with KHDRBS1 (IntAct) [PMID 26420826, 28877994]; KHDRBS2 (BioGRID) [PMID 34133714]; KHDRBS3 (IntAct) [PMID 26420826]; KHSRP (IntAct) [PMID 28877994]; KIF20A (BioGRID) [PMID 31586073]; KIF5B (IntAct) [PMID 28877994]; KIN (IntAct) [PMID 28877994]; KLC3 (IntAct/BioGRID) [PMID 26496610]; KLF2 (BIND) [PMID 15735666]; KPNA1 (IntAct/BioGRID) [PMID 26420826, 28877994, 34133714]; KPNA2 (IntAct) [PMID 26420826]; KPNA3 (IntAct) [PMID 26420826, 28877994]; KPNA4 (IntAct) [PMID 26420826]; KPNA5 (IntAct) [PMID 26420826]; KPNA6 (IntAct) [PMID 26420826]; KPNB1 (IntAct) [PMID 28877994]; KRT31 (BioGRID) [PMID 34133714]; KRTAP26-1 (IntAct/BioGRID) [PMID 25416956]; LACTB (IntAct) [PMID 28877994]; LAD1 (IntAct) [PMID 28877994]; LARP1 (IntAct) [PMID 28877994]; LASP1 (IntAct) [PMID 28877994]; LDHA (IntAct) [PMID 28877994]; LDHB (IntAct) [PMID 28877994]; LGALS8 (IntAct) [PMID 28877994].
SF1 interacts with LIMA1 (IntAct) [PMID 28877994]; LIMCH1 (IntAct) [PMID 28877994]; LINC00632 (BioGRID) [PMID 36527092]; LLGL2 (IntAct/BioGRID) [PMID 26496610]; LMNA (IntAct/BioGRID) [PMID 22412018, 28877994]; LMNB1 (IntAct) [PMID 28877994]; LMO7 (IntAct) [PMID 28877994]; LRPAP1 (IntAct) [PMID 28877994]; LRPPRC (IntAct) [PMID 28877994]; LRRC59 (IntAct) [PMID 28877994]; LRRK2 (IntAct/BioGRID) [PMID 31046837]; LSM11 (IntAct) [PMID 28877994]; LSM14A (IntAct) [PMID 28877994]; LUZP1 (IntAct) [PMID 28877994]; MAD2L2 (IntAct) [PMID 26420826]; MALSU1 (IntAct) [PMID 28877994]; MAP2K1 (BioGRID) [PMID 35831314]; MAP3K1 (BIND) [PMID 15829968]; MAP4 (IntAct) [PMID 28877994]; MAP7D2 (IntAct) [PMID 28877994]; MAPK1 (IntAct) [PMID 28877994]; MAPK14 (IntAct) [PMID 28877994]; MAPK8 (IntAct/BioGRID) [PMID 26496610]; MAPT (IntAct) [PMID 35063084]; MARCKS (IntAct) [PMID 28877994].
SF1 interacts with MARCKSL1 (IntAct) [PMID 28877994]; MATR3 (IntAct) [PMID 28877994]; MAU2 (BioGRID) [PMID 31010829]; MBD1 (BIND) [PMID 14633992]; MBD2 (BIND) [PMID 14633992]; MBD3 (BIND) [PMID 14633992]; MBTD1 (IntAct) [PMID 26420826]; MCM3 (IntAct) [PMID 28877994]; MCM5 (IntAct) [PMID 28877994]; MDH1 (IntAct) [PMID 28877994]; MDH2 (IntAct) [PMID 28877994]; MECP2 (BIND) [PMID 14633992]; MED1 (BIND) [PMID 15989967]; MED4 (IntAct) [PMID 28877994]; METTL22 (BioGRID) [PMID 23349634]; MFGE8 (IntAct) [PMID 28877994]; MICALL1 (IntAct) [PMID 28877994]; MIR106B (BioGRID) [PMID 28431233]; MIR155 (BioGRID) [PMID 28431233]; MIR19B2 (BioGRID) [PMID 28431233]; MIR34A (BioGRID) [PMID 28431233]; MIRLET7G (BioGRID) [PMID 28431233]; MISP (IntAct) [PMID 28877994]; MKRN3 (IntAct/BioGRID) [PMID 25416956]; MMUT (BioGRID) [PMID 35831314].
SF1 interacts with MOCOS (IntAct) [PMID 28877994]; MOSPD2 (IntAct) [PMID 29858488]; MOV10 (IntAct) [PMID 28877994]; MPLKIP (BioGRID) [PMID 22939629]; MPRIP (IntAct) [PMID 28877994]; MSI2 (IntAct) [PMID 26420826, 28877994]; MTUS1 (IntAct) [PMID 28877994]; MTUS2 (IntAct) [PMID 28877994]; MVD (BioGRID) [PMID 35831314]; MVP (IntAct) [PMID 28877994]; MYC (BIND/BioGRID) [PMID 15856024, 35013218, 36424410]; MYCN (BIND/BioGRID) [PMID 15660126, 35013218]; MYH9 (IntAct) [PMID 28877994]; MYL12B (IntAct) [PMID 28877994]; MYL6 (IntAct) [PMID 28877994]; MYO18A (IntAct) [PMID 28877994]; MYO1B (IntAct) [PMID 28877994]; MYO1D (IntAct) [PMID 28877994]; MYO6 (IntAct) [PMID 28877994]; MYOF (IntAct) [PMID 28877994]; NAA40 (BioGRID) [PMID 33916271]; NACA (IntAct) [PMID 28877994]; NAGK (IntAct/BioGRID) [PMID 28514442, 28877994, 33961781]; NAP1L1 (IntAct) [PMID 28877994]; NAPA (IntAct) [PMID 28877994].